# Papillary cystadenoma of the epididymis

Organism: Homo sapiens
Source: Human Phenotype Ontology gene annotations

A cystadenoma, an epithelial tumor, that originates within the head of the epididymis.

Genes with this phenotype in their diseases (5):
- CCND1 (cyclin D1): Von Hippel-Lindau disease (ORPHA:892, occasional); von Hippel-Lindau disease (OMIM:193300)
- VHL (von Hippel-Lindau tumor suppressor): Von Hippel-Lindau disease (ORPHA:892, occasional); von Hippel-Lindau disease (OMIM:193300)
- HNF1B (HNF1 homeobox B): HNF1B-related autosomal dominant tubulointerstitial kidney disease (ORPHA:93111, occasional)
- EP300 (EP300 lysine acetyltransferase): Rubinstein-Taybi syndrome due to CREBBP mutations (OMIM:180849)
- CREBBP (CREB binding lysine acetyltransferase): Rubinstein-Taybi syndrome due to CREBBP mutations (OMIM:180849)

Identifier: HP:0009715
Parent terms: is a Abnormal epididymis morphology; is a Epididymal neoplasm
